Compound: FALLYPRIDE
Species: Homo sapiens
Database: Probes & Drugs

Targets (4):
- DRD1 (dopamine receptor D1): biochemical pActivity 4.75
- DRD2 (dopamine receptor D2): biochemical pActivity 9.5; cellular pActivity 8.68
- DRD3 (dopamine receptor D3): biochemical pActivity 9.72; cellular pActivity 8.78
- DRD4 (dopamine receptor D4): cellular pActivity 5.89
